# SG_yfiF iModulon

Organism: Escherichia coli K-12 MG1655
Source: iModulonDB, dataset precise815
Method: independent component analysis of an RNA expression compendium
Expression variance explained: 0.08%

Member genes:
- yfiF (b2581): putative methyltransferase [Translation, ribosomal structure and biogenesis]
- trxC (b2582): reduced thioredoxin 2 [Post-translational modification, protein turnover,and chaperones]
- yfiP (b2583): conserved protein YfiP [Function unknown]

Category: Unknown
